Cell type: Gamma delta(γδ) T cell, Brain
Species: Mus musculus
Database: CellMarker 2.0
Cell Ontology: CL:0000798
Papers: A single-cell atlas of mouse brain macrophages reveals unique transcriptional identities shaped by ontogeny and tissue environment. Nature neuroscience 2019 (PMID 31061494)
Tissue: Brain
Condition: normal

Marker genes (1):
- Scart1 (scavenger receptor family member expressed on T cells 1): reported as Cd163l1; experiment (PMID 31061494)
